Organism: Homo sapiens
Source: Gene Ontology annotations
Aspect: biological process
Evidence codes: IMP mutant phenotype; NAS non-traceable author statement

Genes annotated directly (4):
- ITGA6 (integrin subunit alpha 6): involved in, IMP PMID:23496044
- ITGB4 (integrin subunit beta 4): involved in, IMP PMID:23496044
- KRT84 (keratin 84): involved in, NAS PMID:10692104
- RSPO4 (R-spondin 4): acts upstream of or within, IMP PMID:17805348

Further genes annotated to more specific terms (2):
MSX1 PRICKLE1

GO term: nail development
The process whose specific outcome is the progression of a nail over time, from its formation to the mature structure. A nail is a horn-like envelope covering the outer end of a finger or toe, and consists of the nail plate, the nail matrix and the nail bed below it, and the grooves surrounding it.
Identifier: GO:0035878
Parent terms: is a animal gross anatomical part developmental process; part of limb development
Child terms with annotated genes: embryonic nail plate morphogenesis (2)
